Pathway: Tryptophan degradation
Species: Homo sapiens
Database: INOH, ConsensusPathDB

Genes (66):
- HADHA (hydroxyacyl-CoA dehydrogenase trifunctional multienzyme complex subunit alpha)
- CYP2C9 (cytochrome P450 family 2 subfamily C member 9)
- CYP1A2 (cytochrome P450 family 1 subfamily A member 2)
- CYP2J2 (cytochrome P450 family 2 subfamily J member 2)
- QPRT (quinolinate phosphoribosyltransferase)
- GCDH (glutaryl-CoA dehydrogenase)
- CYP3A43 (cytochrome P450 family 3 subfamily A member 43)
- KMO (kynurenine 3-monooxygenase)
- ALDH7A1 (aldehyde dehydrogenase 7 family member A1)
- ALDH1B1 (aldehyde dehydrogenase 1 family member B1)
- CYP2A7 (cytochrome P450 family 2 subfamily A member 7)
- CYP4F12 (cytochrome P450 family 4 subfamily F member 12)
- CYP4F11 (cytochrome P450 family 4 subfamily F member 11)
- AOC1 (amine oxidase copper containing 1)
- CYP3A7 (cytochrome P450 family 3 subfamily A member 7)
- ASMT (acetylserotonin O-methyltransferase)
- CYP3A7-CYP3A51P (CYP3A7-CYP3A51P readthrough)
- ALDH9A1 (aldehyde dehydrogenase 9 family member A1)
- IDO1 (indoleamine 2,3-dioxygenase 1)
- ALDH2 (aldehyde dehydrogenase 2 family member)
- CYP2B6 (cytochrome P450 family 2 subfamily B member 6)
- CYP19A1 (cytochrome P450 family 19 subfamily A member 1)
- CYP3A5 (cytochrome P450 family 3 subfamily A member 5)
- TDO2 (tryptophan 2,3-dioxygenase)
- HAAO (3-hydroxyanthranilate 3,4-dioxygenase)
- RNF25 (ring finger protein 25)
- CYP2C19 (cytochrome P450 family 2 subfamily C member 19)
- CYP2A13 (cytochrome P450 family 2 subfamily A member 13)
- AOC2 (amine oxidase copper containing 2)
- AFMID (arylformamidase)
- CYP4F8 (cytochrome P450 family 4 subfamily F member 8)
- HSD17B10 (hydroxysteroid 17-beta dehydrogenase 10)
- CYP4B1 (cytochrome P450 family 4 subfamily B member 1)
- AOX1 (aldehyde oxidase 1)
- ACAT1 (acetyl-CoA acetyltransferase 1)
- CAT (catalase)
- CYP2C18 (cytochrome P450 family 2 subfamily C member 18)
- ALDH1A1 (aldehyde dehydrogenase 1 family member A1)
- CYP1A1 (cytochrome P450 family 1 subfamily A member 1)
- ECHS1 (enoyl-CoA hydratase, short chain 1)
- ALDH3A2 (aldehyde dehydrogenase 3 family member A2)
- ACMSD (aminocarboxymuconate semialdehyde decarboxylase)
- UBE3A (ubiquitin protein ligase E3A)
- WARS1 (tryptophanyl-tRNA synthetase 1)
- INMT (indolethylamine N-methyltransferase)
- TPH1 (tryptophan hydroxylase 1)
- MAOB (monoamine oxidase B)
- AANAT (aralkylamine N-acetyltransferase)
- MDM2 (MDM2 proto-oncogene)
- CYP3A4 (cytochrome P450 family 3 subfamily A member 4)
- ACAT2 (acetyl-CoA acetyltransferase 2)
- CYP2A6 (cytochrome P450 family 2 subfamily A member 6)
- KYNU (kynureninase)
- CYP2D6 (cytochrome P450 family 2 subfamily D member 6 (gene/pseudogene))
- ALDH1A2 (aldehyde dehydrogenase 1 family member A2)
- CYP2C8 (cytochrome P450 family 2 subfamily C member 8)
- DDC (dopa decarboxylase)
- CYP1B1 (cytochrome P450 family 1 subfamily B member 1)
- CYP2F1 (cytochrome P450 family 2 subfamily F member 1)
- EHHADH (enoyl-CoA hydratase and 3-hydroxyacyl CoA dehydrogenase)
- CYP2E1 (cytochrome P450 family 2 subfamily E member 1)
- MAOA (monoamine oxidase A)
- NFX1 (nuclear transcription factor, X-box binding 1)
- WARS2 (tryptophanyl tRNA synthetase 2, mitochondrial)
- HADH (hydroxyacyl-CoA dehydrogenase)
- AOC3 (amine oxidase copper containing 3)
